Organism: Xenopus tropicalis
Source: Alliance of Genome Resources disease annotations
Evidence codes: IEA electronic annotation

Associated genes (1):
- mef2c (MADS box transcription enhancer factor 2, polypeptide C (myocyte enhancer factor 2C)): implicated via orthology, IEA based on MEF2C (Hsa)

Disease: neurodevelopmental disorder with hypotonia, stereotypic hand movements, and impaired language
An autosomal dominant intellectual developmental disorder that is characterized by global developmental delay with hypotonia, poor motor development with limited walking, impaired intellectual development with poor or absent speech, and behavioral abnormalities and that has material basis in an autosomal dominant mutation of the MEF2C gene on chromosome 5q14.3.
Identifier: DOID:0070050
Synonyms: autosomal dominant mental retardation 20; INTELLECTUAL DISABILITY, STEREOTYPIC MOVEMENTS, EPILEPSY, AND/OR CEREBRAL MALFORMATIONS; MEF2C-related condition; MEF2C-related disorder; Mental retardation, stereotypic movements, epilepsy, and/or cerebral malformations; MRD20
Parent terms: is a autosomal dominant intellectual developmental disorder; is a epilepsy; is a stereotypic movement disorder; is a Muscle Hypotonia; is a speech disorder
